T cell, Hippocampus
Mus musculus, CellMarker 2.0

Cell Ontology: CL:0000084
Papers: α2-Chimaerin is essential for neural stem cell homeostasis in mouse adult neurogenesis. Proceedings of the National Academy of Sciences of the United States of America 2019 (PMID 31209021)
Tissue: Hippocampus
Condition: normal

Marker genes (2):
- Cd3d (CD3 antigen, delta polypeptide): experiment (PMID 31209021)
- Cd3e (CD3 antigen, epsilon polypeptide): experiment (PMID 31209021)
